# Myosin heavy chains, class V (MYO5)

Organism: Homo sapiens
Source: HGNC gene groups

Myosin-V transports vesicles along actin filament tracks over long distances as a single, two-headed molecule. References: PMID:15037306.

Members (3):
- MYO5A (myosin VA)
- MYO5B (myosin VB)
- MYO5C (myosin VC)

Identifier: HGNC group 1100
Parent terms: subgroup of Myosin heavy chains
